GO term: negative regulation of neutrophil activation
Species: Gallus gallus
Database: Gene Ontology annotations
Description: Any process that stops, prevents or reduces the frequency, rate or extent of neutrophil activation.
Identifier: GO:1902564
Synonyms: down regulation of neutrophil activation; down-regulation of neutrophil activation; downregulation of neutrophil activation
Parent terms: is a negative regulation of leukocyte activation; is a regulation of neutrophil activation
Regulates: negatively regulates neutrophil activation
Aspect: biological process
Evidence codes: IEA electronic annotation

Genes annotated directly (3):
- A0A8V0ZVA9: involved in, IEA
- PTPN6 (protein tyrosine phosphatase non-receptor type 6): involved in, IEA
- SRC (SRC proto-oncogene, non-receptor tyrosine kinase): involved in, IEA
